Relations of Saccharomyces cerevisiae POP5 in curated interaction databases, through Pathway Commons

POP5 interacts with CCR4 (BioGRID) [PMID 29158339]; NAB2 (BioGRID) [PMID 19840948]; NOC4 (BioGRID) [PMID 29361028]; POP1 (IntAct/BioGRID) [PMID 9620854, 16429126, 16554755, 20086051, 23700311]; POP4 (IntAct/BioGRID) [PMID 9620854, 11880623, 15637077, 16429126, 16554755, 17881380 and 3 more]; POP7 (IntAct/BioGRID) [PMID 9620854, 11805826, 16429126, 16554755, 17881380].
POP5 is in a complex with POP1 (IntAct) [PMID 14681455, 17881380, 20086051, 20627997, 22332141, 25205096 and 1 more]; POP4 (IntAct) [PMID 14681455, 17881380, 20086051, 20627997, 22332141, 25205096 and 1 more]; POP7 (IntAct) [PMID 14681455, 17881380, 20086051, 20627997, 22332141, 25205096 and 1 more].